CTBP2 (C-terminal binding protein 2) (part 3 of 3)
Homo sapiens, TFLink, small- and large-scale evidence

Targets, continued:
RAB39B, RAB3A, RAB3C, RAB3D, RAB3IP, RAB4A, RAB4B, RAB5A, RAB6A, RAB6B, RAB9B, RABAC1, RABEP1, RABEP2, RABEPK, RABGAP1L, RABGEF1, RABGGTA, RABGGTB, RABIF, RABL3, RABL6, RAC1, RAC3, RAD17,
RAD18, RAD23A, RAD23B, RAD50, RAD51AP1, RAD51C, RAD52, RAD54L, RAD9A, RAET1G, RAF1, RAG1, RAI1, RAI14, RALA, RALBP1, RALGAPA1, RALGAPB, RALGDS, RALGPS1, RALGPS2, RALY, RALYL, RAMP1, RAMP2,
RAMP3, RANBP17, RANBP6, RANBP9, RAP1GAP, RAP1GDS1, RAP2B, RAPGEF2, RAPGEF3, RAPGEF5, RAPGEF6, RAPGEFL1, RAPH1, RARA, RASA1, RASA3, RASAL1, RASAL2, RASD1, RASD2, RASEF, RASGEF1B, RASGEF1C, RASGRF1, RASGRF2,
RASGRP2, RASL10B, RASL11A, RASL11B, RASL12, RASSF10, RASSF2, RASSF3, RASSF4, RASSF5, RASSF6, RASSF7, RASSF8, RAVER2, RAX, RB1, RBBP4, RBBP5, RBBP8, RBBP8NL, RBBP9, RBCK1, RBIS, RBL1, RBL2,
RBM12, RBM14, RBM15, RBM17, RBM20, RBM22, RBM24, RBM33, RBM34, RBM38, RBM39, RBM42, RBM45, RBM47, RBM4B, RBM5, RBM8A, RBMS2, RBP1, RBPJ, RBPJL, RBPMS, RBPMS2, RBSN, RBX1,
RC3H1, RC3H2, RCAN1, RCAN3, RCBTB2, RCC1, RCE1, RCL1, RCN1, RCN2, RCOR1, RCOR2, RCOR3, RDH10, RDH11, RDX, REC8, RECQL4, RECQL5, REEP1, REEP2, REEP4, REEP5, REL, RELA,
RELL1, RELN, RELT, RENBP, REPIN1, REPS1, RER1, RERE, RERG, RESF1, REST, RET, REV1, REV3L, REXO1, REXO2, REXO4, RFC2, RFC3, RFESD, RFK, RFLNA, RFPL2, RFWD3, RFX1,
RFX3, RFX4, RFX5, RFX6, RFX7, RFXANK, RFXAP, RGCC, RGL1, RGL2, RGMA, RGMB, RGS10, RGS12, RGS17, RGS2, RGS20, RGS22, RGS3, RGS5, RGS6, RGS7, RGS8, RGS9, RHBDL2,
RHBDL3, RHBG, RHCE, RHCG, RHEBL1, RHOB, RHOBTB1, RHOBTB2, RHOBTB3, RHOC, RHOF, RHOH, RHOQ, RHOT1, RIBC2, RIC1, RIC8A, RIC8B, RICTOR, RIF1, RILPL1, RIMBP2, RIMKLA, RIMOC1, RIMS2,
RIMS4, RIN3, RING1, RINL, RINT1, RIOK2, RIOX1, RIOX2, RIPK1, RIPK2, RIPK4, RIPOR1, RIPOR2, RIPPLY3, RIT1, RITA1, RLF, RMC1, RMDN1, RMDN3, RMI1, RMND1, RMND5B, RNASE4, RNASEH2B,
RNF103, RNF11, RNF121, RNF125, RNF130, RNF135, RNF138, RNF139, RNF14, RNF141, RNF144B, RNF145, RNF151, RNF152, RNF157, RNF166, RNF168, RNF169, RNF170, RNF175, RNF180, RNF182, RNF187, RNF19A, RNF19B,
RNF208, RNF212, RNF213, RNF214, RNF215, RNF216, RNF217, RNF220, RNF223, RNF224, RNF225, RNF24, RNF38, RNF39, RNF40, RNF41, RNF43, RNF7, RNMT, RO60, ROBO1, ROBO2, ROBO3, ROMO1, ROR1,
ROR2, RORA, RORB, RP9, RPA3, RPGR, RPH3AL, RPIA, RPL10A, RPL12, RPL13, RPL14, RPL17, RPL17-C18orf32, RPL18A, RPL19, RPL22, RPL23, RPL24, RPL26, RPL27A, RPL31, RPL34, RPL35, RPL36A-HNRNPH2,
RPL36AL, RPL37, RPL39, RPL3L, RPL41, RPL5, RPL6, RPL7, RPL7A, RPL8, RPLP0, RPP25, RPP25L, RPP40, RPRM, RPS10, RPS10-NUDT3, RPS11, RPS14, RPS16, RPS17, RPS18, RPS19, RPS19BP1, RPS2,
RPS20, RPS23, RPS25, RPS27, RPS27A, RPS29, RPS3A, RPS5, RPS6, RPS6KA1, RPS6KA2, RPS6KA3, RPS6KA5, RPS6KA6, RPS6KB2, RPS6KC1, RPS7, RPS8, RPSA, RRAD, RRAGA, RRAGC, RRAGD, RRAS, RRAS2,
RRBP1, RREB1, RRM1, RRM2, RRM2B, RRP1, RRP8, RRP9, RRS1, RSAD1, RSAD2, RSBN1, RSL1D1, RSPH3, RSPH6A, RSPO2, RSPO3, RSPO4, RSRC1, RSRC2, RSRP1, RSU1, RTBDN, RTKN, RTL8B,
RTL9, RTN2, RTN4, RTN4RL1, RTN4RL2, RTTN, RUBCN, RUFY1, RUFY2, RUNDC3A, RUNX1T1, RUSC1, RUSC2, RWDD1, RWDD2B, RWDD3, RWDD4, RXFP3, RXRG, RYBP, RYK, RYR3, S100A10, S100A12, S100A14,
S100A16, S100A2, S100A4, S100PBP, S1PR1, S1PR2, S1PR3, SAAL1, SAC3D1, SACK1A, SACK1B, SACK1D, SACK1E, SACM1L, SACS, SAE1, SALL1, SALL2, SALL3, SALL4, SAMD10, SAMD11, SAMD13, SAMD14, SAMD15,
SAMD3, SAMD4A, SAMD4B, SAMD5, SANBR, SAP30L, SAR1A, SAR1B, SARAF, SARM1, SASS6, SAT1, SAT2, SATB1, SATB2, SATL1, SAV1, SAXO1, SAXO2, SAXO6, SC5D, SCAF1, SCAF4, SCAF8, SCAMP1,
SCAMP4, SCAMP5, SCAND1, SCAND3, SCAPER, SCARA3, SCCPDH, SCD, SCD5, SCFD1, SCFD2, SCG3, SCGB2B2, SCGB3A1, SCGN, SCHIP1, SCLT1, SCLY, SCML2, SCN1B, SCN4B, SCN7A, SCN8A, SCN9A, SCNN1A,
SCNN1G, SCO1, SCO2, SCP2, SCRIB, SCRN3, SCRT1, SCRT2, SCUBE1, SCUBE3, SCYL3, SDAD1, SDC3, SDCBP, SDE2, SDHA, SDHAF3, SDHC, SDK1, SDK2, SEC14L2, SEC22B, SEC22C, SEC23A, SEC23B,
SEC24A, SEC24B, SEC24C, SEC62, SEC63, SECISBP2, SECISBP2L, SEL1L, SEL1L2, SEL1L3, SELENBP1, SELENOF, SELENOH, SELENOK, SELENOM, SELENOP, SELENOT, SELENOV, SELENOW, SEMA3B, SEMA3C, SEMA3D, SEMA4A, SEMA4B, SEMA4C,
SEMA4D, SEMA4G, SEMA5A, SEMA5B, SEMA6A, SENP5, SENP6, SENP7, SEPHS1, SEPTIN10, SEPTIN11, SEPTIN12, SEPTIN2, SEPTIN4, SEPTIN6, SEPTIN7, SEPTIN9, SERAC1, SERF2, SERGEF, SERINC1, SERINC4, SERINC5, SERP1, SERPINB1,
SERPINB6, SERPINB8, SERPINB9, SERPINE1, SERPINE2, SERPINH1, SERPINI1, SERTAD1, SERTAD2, SERTAD4, SERTM1, SESN1, SESN2, SESTD1, SET, SETBP1, SETD1B, SETD2, SETD5, SETD9, SETDB1, SETX, SEZ6, SEZ6L, SEZ6L2,
SF3A1, SF3A2, SF3A3, SF3B4, SF3B5, SF3B6, SFI1, SFMBT1, SFMBT2, SFPQ, SFR1, SFRP1, SFRP2, SFRP4, SFRP5, SFSWAP, SFT2D1, SFT2D2, SFT2D3, SFTA3, SFXN1, SFXN2, SFXN4, SFXN5, SGCA,
SGF29, SGIP1, SGK1, SGMS2, SGO1, SGO2, SGPL1, SGPP2, SGSM1, SH2B1, SH2B2, SH2B3, SH2D3A, SH2D4A, SH3BGR, SH3BGRL2, SH3BP4, SH3BP5, SH3GL1, SH3GL2, SH3GL3, SH3PXD2A, SH3RF1, SH3RF2, SH3TC2,
SH3YL1, SHANK1, SHANK2, SHANK3, SHARPIN, SHC1, SHC2, SHC4, SHFL, SHH, SHISA2, SHISA3, SHISA4, SHISA5, SHISA6, SHISA8, SHISA9, SHISAL2A, SHISAL2B, SHLD2, SHOC2, SHOX, SHOX2, SHROOM2, SHROOM3,
SIAH1, SIAH2, SIDT2, SIGIRR, SIGLEC15, SIGMAR1, SIL1, SIM1, SIM2, SIPA1, SIPA1L1, SIPA1L3, SIRPA, SIRT1, SIRT2, SIRT3, SIX2, SIX3, SIX4, SIX5, SIX6, SKA3, SKI, SKIC2, SKIC3,
SKIL, SKOR1, SKOR2, SKP2, SLAIN2, SLBP, SLC10A4, SLC10A7, SLC11A2, SLC12A1, SLC12A2, SLC12A5, SLC12A6, SLC12A7, SLC12A8, SLC13A5, SLC14A1, SLC15A3, SLC15A4, SLC16A10, SLC16A11, SLC16A13, SLC16A2, SLC16A3, SLC16A6,
SLC17A5, SLC17A6, SLC17A7, SLC17A8, SLC17A9, SLC18A2, SLC18A3, SLC18B1, SLC19A1, SLC19A2, SLC19A3, SLC1A1, SLC1A2, SLC1A4, SLC1A5, SLC20A1, SLC20A2, SLC22A11, SLC22A15, SLC22A17, SLC22A23, SLC22A3, SLC22A4, SLC22A5, SLC23A1,
SLC23A2, SLC24A1, SLC24A2, SLC24A4, SLC25A10, SLC25A12, SLC25A13, SLC25A15, SLC25A16, SLC25A17, SLC25A19, SLC25A20, SLC25A22, SLC25A23, SLC25A28, SLC25A29, SLC25A3, SLC25A30, SLC25A33, SLC25A35, SLC25A36, SLC25A37, SLC25A39, SLC25A4, SLC25A40,
SLC25A45, SLC25A46, SLC25A48, SLC25A51, SLC25A53, SLC25A6, SLC26A10P, SLC26A2, SLC26A5, SLC27A2, SLC27A4, SLC27A6, SLC29A1, SLC29A2, SLC2A1, SLC2A11, SLC2A13, SLC2A4, SLC2A6, SLC2A9, SLC30A1, SLC30A2, SLC30A4, SLC30A6, SLC30A7,
SLC31A2, SLC32A1, SLC33A1, SLC33A2, SLC35B2, SLC35B4, SLC35C1, SLC35D1, SLC35D2, SLC35D3, SLC35D4, SLC35E1, SLC35E3, SLC35E4, SLC35F1, SLC35F2, SLC35F3, SLC35G1, SLC35G6, SLC36A1, SLC36A4, SLC37A2, SLC38A1, SLC38A11, SLC39A1,
SLC39A11, SLC39A13, SLC39A14, SLC39A2, SLC39A3, SLC39A7, SLC3A2, SLC40A1, SLC41A1, SLC43A2, SLC44A1, SLC44A2, SLC45A4, SLC46A2, SLC49A3, SLC4A10, SLC4A11, SLC4A2, SLC4A4, SLC4A7, SLC4A8, SLC4A9, SLC50A1, SLC5A3, SLC5A7,
SLC66A1, SLC66A1LP, SLC66A2, SLC67A1, SLC67A2, SLC6A1, SLC6A3, SLC6A4, SLC6A5, SLC6A6, SLC7A1, SLC7A10, SLC7A11, SLC7A14, SLC7A2, SLC7A5, SLC7A6, SLC7A7, SLC7A8, SLC8A1, SLC8A2, SLC8A3, SLC9A1, SLC9A2, SLC9A7,
SLC9A8, SLC9D1, SLCO2A1, SLCO3A1, SLCO4A1, SLCO5A1, SLFN11, SLFN12, SLFN5, SLIT1, SLIT2, SLIT3, SLITRK1, SLITRK2, SLITRK4, SLITRK5, SLK, SLTM, SLX4IP, SLX9, SMAD1, SMAD2, SMAD3, SMAD5, SMAD6,
SMAD7, SMAGP, SMAP1, SMARCA2, SMARCA4, SMARCA5, SMARCAD1, SMARCD2, SMC1B, SMC2, SMC3, SMC4, SMCHD1, SMCO4, SMDT1, SMG5, SMG6, SMG7, SMIM1, SMIM12, SMIM14, SMIM30, SMIM32, SMIM35, SMIM39,
SMIM8, SMKR1, SMLR1, SMNDC1, SMO, SMOC2, SMPD1, SMPD2, SMS, SMURF1, SMURF2, SMYD3, SNAI1, SNAI2, SNAP23, SNAP29, SNAP91, SNAPC2, SNAPC3, SNAPC4, SNAPC5, SNAPIN, SNCB, SND1, SNED1,
SNRK, SNRNP200, SNRNP35, SNRPB, SNRPD1, SNRPE, SNRPN, SNTB2, SNTG1, SNTG2, SNURF, SNX1, SNX10, SNX11, SNX13, SNX14, SNX17, SNX18, SNX19, SNX21, SNX24, SNX25, SNX29, SNX3, SNX31,
SNX32, SNX33, SNX4, SNX7, SNX8, SNX9, SOAT1, SOBP, SOCS2, SOCS3, SOCS4, SOCS5, SOCS6, SOCS7, SOHLH2, SON, SORBS1, SORBS2, SORCS1, SORCS2, SORCS3, SORT1, SOS1, SOS2, SOST,
SOWAHC, SOWAHD, SOX1, SOX11, SOX12, SOX13, SOX14, SOX17, SOX2, SOX21, SOX3, SOX5, SOX7, SOX9, SP110, SP3, SP4, SP5, SP7, SP8, SPA17, SPACA6, SPAG1, SPAG17, SPAG4,
SPAG6, SPAG9, SPARC, SPAST, SPATA1, SPATA17, SPATA18, SPATS2, SPCS2, SPCS3, SPDYA, SPECC1, SPECC1L, SPEF2, SPEG, SPG11, SPG7, SPHKAP, SPICE1, SPIDR, SPIN1, SPINDOC, SPINK2, SPINK4, SPINT1,
SPIRE1, SPIRE2, SPNS1, SPNS2, SPOCK2, SPOCK3, SPON1, SPON2, SPOP, SPOPL, SPPL2A, SPPL3, SPR, SPRED1, SPRED2, SPRING, SPRY1, SPRY2, SPRYD3, SPRYD4, SPRYD7, SPSB1, SPSB2, SPSB4, SPTAN1,
SPTB, SPTBN1, SPTLC1, SPTSSA, SPTY2D1, SPX, SQLE, SRCIN1, SRD5A3, SREBF1, SREBF2, SREK1, SRF, SRGAP1, SRGAP3, SRI, SRP14, SRP19, SRP68, SRPK1, SRPK2, SRPX, SRRD, SRRM4, SRSF1,
SRSF10, SRSF2, SRSF3, SRSF6, SRSF7, SRSF9, SRXN1, SS18L1, SSB, SSBP1, SSBP2, SSBP4, SSH3, SSNA1, SSR2, SST, SSX2IP, ST3GAL1, ST3GAL2, ST3GAL3, ST3GAL4, ST3GAL5, ST6GAL1, ST6GAL2, ST6GALNAC3,
ST6GALNAC6, ST7, ST8SIA1, ST8SIA2, ST8SIA4, STAC, STAG1, STAG2, STAG3, STAM2, STAMBP, STAR, STARD10, STARD13, STARD4, STARD6, STARD7, STARD8, STAT1, STAT2, STAT3, STAT6, STC2, STEAP1, STEAP1B,
STEAP2, STEAP3, STEAP4, STIM2, STIMATE, STIMATE-MUSTN1, STIP1, STK10, STK11IP, STK26, STK3, STK32A, STK32B, STK32C, STK33, STK35, STK4, STK40, STKLD1, STMN2, STMP1, STN1, STOML2, STON1, STON2,
STOX2, STRA6, STRADA, STRAP, STRBP, STRIP1, STRN, STRN4, STT3B, STUM, STX10, STX11, STX12, STX16, STX16-NPEPL1, STX18, STX19, STX3, STX5, STX6, STXBP5, STXBP5L, STXBP6, STYK1, STYX,
SUCO, SUFU, SUGCT, SUGT1, SULF1, SULT1C2, SULT2B1, SUMF1, SUN1, SUOX, SUPT16H, SUPT20H, SUPT4H1, SUPT5H, SUPV3L1, SURF4, SURF6, SUSD1, SUSD4, SUSD5, SUV39H1, SUV39H2, SUZ12, SV2A, SV2B,
SV2C, SVIL, SVIP, SVOP, SWT1, SYAP1, SYBU, SYCE2, SYCE3, SYCP2, SYCP2L, SYDE2, SYK, SYN1, SYN2, SYNCRIP, SYNDIG1, SYNE1, SYNE2, SYNE4, SYNGR2, SYNJ1, SYNJ2, SYNJ2BP, SYNJ2BP-COX16,
SYNPO2, SYNRG, SYP, SYPL2, SYT1, SYT11, SYT12, SYT13, SYT14, SYT17, SYT2, SYT6, SYT7, SYT8, SYT9, SYTL1, SYTL2, SYTL3, SYTL5, SYVN1, SZRD1, SZT2, TAB3, TAC1, TACC1,
TACC2, TACO1, TACR1, TACR3, TADA1, TADA3, TAF12, TAF13, TAF1B, TAF1D, TAF2, TAF3, TAF4B, TAF5, TAF5L, TAF6L, TAF7, TAF9, TAFA3, TAFA5, TAFAZZIN, TAGLN, TAGLN2, TAGLN3, TAL1,
TAL2, TALDO1, TAMALIN, TANC1, TANGO6, TANK, TAOK1, TAOK3, TAP1, TAPBPL, TARBP2, TARS1, TARS3, TAS1R1, TAS2R14, TASOR, TATDN2, TATDN3, TBC1D1, TBC1D10A, TBC1D10B, TBC1D13, TBC1D14, TBC1D16, TBC1D19,
TBC1D2, TBC1D20, TBC1D22A, TBC1D22B, TBC1D23, TBC1D24, TBC1D2B, TBC1D30, TBC1D32, TBC1D4, TBC1D5, TBC1D8, TBC1D8B, TBC1D9, TBCB, TBCC, TBCCD1, TBCD, TBCE, TBK1, TBKBP1, TBL2, TBL3, TBP, TBPL1,
TBR1, TBX1, TBX15, TBX18, TBX2, TBX20, TBX3, TBX4, TBX5, TBX6, TBXT, TCAP, TCEA1, TCEA2, TCEAL1, TCEANC, TCEANC2, TCERG1, TCERG1L, TCF12, TCF19, TCF20, TCF21, TCF25, TCF3,
TCF4, TCF7, TCF7L1, TCF7L2, TCHP, TCIRG1, TCN2, TCTA, TDP2, TDRD10, TDRD3, TDRD7, TDRKH, TDRP, TEAD1, TEAD3, TEAD4, TECPR1, TECPR2, TEDC1, TEDC2, TEFM, TEN1, TENM3, TENM4,
TENT4A, TENT5A, TENT5D, TEP1, TERF2IP, TERT, TES, TESC, TESK1, TESMIN, TET1, TET2, TET3, TEX10, TEX14, TEX22, TEX261, TEX30, TEX38, TEX9, TFAP2A, TFAP2B, TFAP2C, TFAP2E, TFAP4,
TFB2M, TFCP2L1, TFDP1, TFE3, TFEB, TFF1, TFF2, TFG, TFPI2, TFRC, TGDS, TGFA, TGFB1, TGFB1I1, TGFB2, TGFB3, TGFBI, TGFBR2, TGIF1, TGIF2, TGIF2-RAB5IF, TGM1, TGS1, TH, THADA,
THAP1, THAP10, THAP12, THAP4, THAP5, THAP7, THAP9, THBD, THBS1, THBS2, THBS3, THBS4, THEM4, THEM6, THNSL1, THNSL2, THOC1, THOC2, THOC6, THOC7, THRAP3, THRB, THSD4, THSD7A, THSD7B,
THSD8, THUMPD2, THYN1, TIAL1, TIAM2, TICAM2, TIFA, TIGD1, TIGD2, TIGD4, TIGD5, TIGD7, TIGIT, TIMCC, TIMELESS, TIMM10, TIMM10B, TIMM17A, TIMM21, TIMM29, TIMM50, TIMM9, TIMMDC1, TIMP4, TINF2,
TIPARP, TIPIN, TJAP1, TJP1, TJP2, TJP3, TK1, TK2, TKFC, TLCD1, TLCD2, TLCD3B, TLCD4, TLCD4-RWDD3, TLE1, TLE2, TLE3, TLE4, TLE6, TLL2, TLN1, TLN2, TLR2, TLR5, TLX2,
TLX3, TM2D2, TM2D3, TM6SF1, TM7SF2, TM7SF3, TM9SF1, TMA16, TMBIM1, TMBIM4, TMBIM6, TMC1, TMC5, TMC7, TMCC1, TMCC2, TMCC3, TMCO6, TMED10, TMED2, TMED3, TMED4, TMED7, TMED8, TMEFF2,
TMEM105, TMEM106B, TMEM106C, TMEM11, TMEM116, TMEM117, TMEM121, TMEM121B, TMEM127, TMEM131, TMEM131L, TMEM132A, TMEM132B, TMEM132D, TMEM132E, TMEM134, TMEM135, TMEM138, TMEM144, TMEM145, TMEM147, TMEM14C, TMEM151B, TMEM154, TMEM163,
TMEM164, TMEM165, TMEM167A, TMEM167B, TMEM170B, TMEM171, TMEM176A, TMEM176B, TMEM177, TMEM178B, TMEM179B, TMEM181, TMEM183A, TMEM184A, TMEM184C, TMEM185A, TMEM185B, TMEM186, TMEM187, TMEM196, TMEM198, TMEM200A, TMEM200B, TMEM200C, TMEM205,
TMEM210, TMEM213, TMEM214, TMEM215, TMEM217, TMEM221, TMEM222, TMEM230, TMEM232, TMEM240, TMEM242, TMEM245, TMEM25, TMEM250, TMEM253, TMEM254, TMEM256, TMEM256-PLSCR3, TMEM258, TMEM259, TMEM26, TMEM263, TMEM266, TMEM267, TMEM271,
TMEM272, TMEM33, TMEM35B, TMEM38A, TMEM38B, TMEM39A, TMEM40, TMEM41A, TMEM42, TMEM43, TMEM45A, TMEM47, TMEM54, TMEM59, TMEM59L, TMEM60, TMEM61, TMEM63A, TMEM64, TMEM65, TMEM68, TMEM69, TMEM70, TMEM74B, TMEM79,
TMEM88, TMEM9, TMEM91, TMEM98, TMIGD3, TMOD1, TMPPE, TMPRSS11E, TMPRSS11F, TMPRSS13, TMPRSS3, TMPRSS4, TMSB10, TMSB15A, TMSB15B, TMSB4X, TMT1B, TMTC1, TMTC2, TMTC3, TMUB1, TMX2, TMX3, TMX4, TNC,
TNFAIP1, TNFAIP2, TNFAIP8, TNFRSF10A, TNFRSF10B, TNFRSF11A, TNFRSF11B, TNFRSF12A, TNFRSF21, TNFRSF8, TNIK, TNIP3, TNK2, TNKS2, TNNC2, TNNI3K, TNNT1, TNPO3, TNRC18, TNRC6A, TNRC6B, TNRC6C, TNS1, TNS2, TNS3,
TOB1, TOB2, TOGARAM1, TOLLIP, TOMM20L, TOMM22, TOMM34, TOMM40L, TOMM6, TOMM70, TOP1, TOP2B, TOP3B, TOP6BL, TOR1A, TOR1AIP1, TOR1AIP2, TOR2A, TOR3A, TOX4, TP53BP1, TP53BP2, TP53I11, TP53INP1, TP53INP2,
TP73, TPD52, TPD52L2, TPGS1, TPGS2, TPM1, TPM4, TPMT, TPP2, TPR, TPRG1, TPRKB, TPST1, TPT1, TRA2A, TRABD2A, TRABD2B, TRADD, TRAF1, TRAF4, TRAF6, TRAF7, TRAFD1, TRAIP, TRAK1,
TRAK2, TRAM1, TRAM2, TRAP1, TRAPPC10, TRAPPC11, TRAPPC12, TRAPPC2, TRAPPC2B, TRAPPC3, TRAPPC9, TRAV3, TRBJ2-1, TRBJ2-2, TRBJ2-2P, TRBJ2-3, TRBJ2-4, TRBJ2-5, TRBJ2-6, TRBJ2-7, TRBV30, TRDMT1, TRERF1, TRGJP, TRGV1,
TRH, TRIAP1, TRIB1, TRIB2, TRIL, TRIM11, TRIM14, TRIM2, TRIM25, TRIM26, TRIM27, TRIM28, TRIM3, TRIM32, TRIM33, TRIM36, TRIM37, TRIM38, TRIM44, TRIM45, TRIM46, TRIM52, TRIM56, TRIM62, TRIM66,
TRIM67, TRIM7, TRIM71, TRIM9, TRIML2, TRIOBP, TRIP10, TRIP11, TRIP12, TRIP13, TRIP4, TRIP6, TRMO, TRMT1, TRMT10B, TRMT10C, TRMT13, TRMT44, TRMT6, TRMT61B, TRMT9B, TRNAU1AP, TRNT1, TRPA1, TRPC1,
TRPC3, TRPC4AP, TRPC5, TRPC6, TRPC7, TRPM3, TRPM4, TRPS1, TSC1, TSC22D1, TSC22D2, TSC22D4, TSEN15, TSEN54, TSFM, TSGA10, TSHR, TSHZ1, TSHZ3, TSKU, TSLIG1, TSLIG3A, TSLIG3B, TSLIG3C, TSLP,
TSN, TSNARE1, TSNAX, TSNAX-DISC1, TSPAN10, TSPAN11, TSPAN12, TSPAN15, TSPAN18, TSPAN2, TSPAN31, TSPAN4, TSPAN5, TSPAN7, TSPAN9, TSPEAR, TSPOAP1, TSPYL1, TSR1, TSR3, TSSC4, TST, TSTD1, TTBK1, TTBK2,
TTC12, TTC14, TTC16, TTC17, TTC19, TTC21A, TTC21B, TTC22, TTC23L, TTC27, TTC28, TTC3, TTC38, TTC39A, TTC4, TTC5, TTC6, TTC9, TTC9B, TTF1, TTF2, TTI2, TTK, TTL, TTLL1,
TTLL10, TTLL11, TTLL12, TTLL4, TTLL5, TTLL6, TTLL7, TTLL8, TTLL9, TTPA, TUB, TUBA1A, TUBA1B, TUBA1C, TUBA4A, TUBA4B, TUBB, TUBB2A, TUBB2B, TUBB4B, TUBB6, TUBB8, TUBE1, TUBG1, TUBGCP3,
TUFM, TUFT1, TUNAR, TUSC2, TUT4, TUT7, TWF1, TWF2, TWIST1, TWIST2, TXLNA, TXN2, TXNDC11, TXNDC12, TXNDC9, TXNIP, TXNRD1, TXNRD2, TXNRD3, TYMP, TYMS, TYW2, TYW5, U2SURP, UACA,
UAP1, UBA1, UBA2, UBAC2, UBALD2, UBAP1, UBAP2, UBASH3B, UBB, UBC, UBE2B, UBE2D1, UBE2D2, UBE2D3, UBE2E1, UBE2E2, UBE2F, UBE2F-SCLY, UBE2G2, UBE2H, UBE2J1, UBE2K, UBE2L5, UBE2L6, UBE2M,
UBE2N, UBE2O, UBE2Q1, UBE2R2, UBE2S, UBE2W, UBE3B, UBE3D, UBE4B, UBFD1, UBIAD1, UBL3, UBL7, UBN1, UBOX5, UBQLN1, UBQLN2, UBQLN4, UBR1, UBR2, UBR4, UBR5, UBTD1, UBTF, UBXN11,
UBXN2A, UBXN8, UCK1, UCKL1, UCN, UCP1, UEVLD, UFD1, UFL1, UFSP1, UFSP2, UGCG, UGDH, UGGT1, UGGT2, UGP2, UGT8, UHRF2, UIMC1, ULBP1, ULBP2, ULBP3, ULK2, ULK3, ULK4,
UMODL1, UMPS, UNC119, UNC13A, UNC13D, UNC45A, UNC5A, UNC5B, UNC5C, UNC5D, UNC79, UNC80, UNCX, UNK, UNKL, UPF3A, UPK1A, UPK1B, UPK2, UPK3A, UPK3B, UPP1, UPP2, UQCC6, UQCRC2,
UQCRFS1, UQCRH, URB1, URB2, URGCP, URGCP-MRPS24, URM1, UROD, USE1, USF1, USF2, USH1G, USHBP1, USO1, USP10, USP11, USP12, USP13, USP15, USP2, USP21, USP25, USP27X, USP28, USP3,
USP30, USP31, USP32, USP33, USP34, USP35, USP36, USP37, USP38, USP4, USP40, USP42, USP43, USP44, USP46, USP51, USP53, USP6NL, USP7, USP8, USP9X, USPL1, UST, UTP18, UTP3,
UTP4, UTRN, UTS2B, UVSSA, UXS1, VAMP2, VAMP4, VAMP5, VAMP7, VAMP8, VANGL2, VAPA, VARS1, VARS2, VASH1, VASP, VAT1L, VAV2, VAV3, VAX1, VAX2, VCAN, VDAC1, VDAC2, VDR,
VEGFA, VENTX, VEPH1, VEZF1, VEZT, VGF, VGLL2, VGLL3, VGLL4, VIL1, VILL, VIM, VIPR1, VIRMA, VLDLR, VMA12, VMA22, VMAC, VMP1, VOPP1, VPS11, VPS13A, VPS13B, VPS13C, VPS13D,
VPS16, VPS25, VPS26A, VPS26B, VPS26C, VPS28, VPS29, VPS35L, VPS36, VPS37B, VPS37D, VPS4A, VPS4B, VPS50, VPS51, VPS52, VPS54, VPS72, VPS8, VPS9D1, VRTN, VSIG10, VSIG10L, VSIG2, VSIG8,
VSIR, VSNL1, VSTM2A, VSTM2B, VSX1, VTA1, VTI1B, VTN, VWA1, VWA3B, VWA5B2, VWA8, VWC2, VWDE, WAC, WAPL, WARS2, WASF2, WASF3, WASHC3, WASHC5, WASL, WBP11, WBP1L, WBP4,
WDCP, WDFY1, WDFY2, WDFY3, WDHD1, WDR11, WDR12, WDR17, WDR18, WDR20, WDR24, WDR25, WDR27, WDR31, WDR33, WDR35, WDR36, WDR37, WDR38, WDR43, WDR45, WDR47, WDR48, WDR53, WDR55,
WDR59, WDR5B, WDR6, WDR7, WDR73, WDR74, WDR76, WDR77, WDR81, WDR86, WDR87, WDTC1, WEE1, WFDC13, WFDC3, WHRN, WIF1, WIPF1, WIPF3, WIPI1, WIZ, WLS, WNK1, WNK2, WNK4,
WNT1, WNT10A, WNT10B, WNT11, WNT2, WNT2B, WNT3A, WNT6, WNT7A, WNT7B, WNT9A, WRAP73, WRN, WRNIP1, WSB1, WSB2, WSCD2, WT1, WTIP, WWC1, WWC2, WWOX, WWP1, WWP2, WWTR1,
XBP1, XK, XKR4, XKR6, XKR9, XPA, XPC, XPNPEP1, XPO5, XPO6, XPOT, XRCC2, XRN1, XTBD1, XXYLT1, XYLB, XYLT2, YAE1, YAF2, YAP1, YARS1, YBEY, YBX2, YBX3, YDJC,
YEATS2, YIPF2, YJU2B, YKT6, YOD1, YPEL1, YPEL5, YRDC, YTHDC1, YTHDC2, YTHDF2, YTHDF3, YWHAE, YWHAG, YWHAZ, YY1, YY1AP1, ZAR1, ZAR1L, ZBED10P, ZBED3, ZBED4, ZBED5, ZBED8, ZBED8L,
ZBTB1, ZBTB12, ZBTB14, ZBTB16, ZBTB18, ZBTB2, ZBTB20, ZBTB21, ZBTB24, ZBTB26, ZBTB34, ZBTB35, ZBTB37, ZBTB38, ZBTB4, ZBTB40, ZBTB41, ZBTB42, ZBTB44, ZBTB45, ZBTB46, ZBTB5, ZBTB7B, ZBTB7C, ZBTB8B,
ZC3H10, ZC3H11D, ZC3H12A, ZC3H12C, ZC3H14, ZC3H15, ZC3H18, ZC3H3, ZC3H6, ZC3H7A, ZC3H7B, ZC3H8, ZCCHC12, ZCCHC2, ZCCHC24, ZCCHC4, ZCCHC7, ZCCHC8, ZCWPW1, ZCWPW2, ZDBF2, ZDHHC1, ZDHHC12, ZDHHC13, ZDHHC14,
ZDHHC18, ZDHHC2, ZDHHC21, ZDHHC23, ZDHHC24, ZDHHC7, ZDHHC9, ZEB1, ZEB2, ZER1, ZFAND1, ZFAND3, ZFAND4, ZFAND5, ZFAND6, ZFAT, ZFHX2, ZFHX4, ZFP1, ZFP28, ZFP30, ZFP36L1, ZFP36L2, ZFP42, ZFP62,
ZFP69B, ZFP82, ZFP90, ZFPM2, ZFR, ZFTA, ZFTRAF1, ZFYVE1, ZFYVE16, ZFYVE26, ZFYVE28, ZFYVE9, ZGPAT, ZGRF1, ZHX1, ZHX1-C8orf76, ZHX2, ZHX3, ZIC1, ZIC2, ZIC3, ZIC4, ZIC5, ZKSCAN1, ZKSCAN2,
ZKSCAN3, ZKSCAN5, ZKSCAN7, ZKSCAN8, ZMIZ1, ZMPSTE24, ZMYM2, ZMYM3, ZMYM4, ZMYM5, ZMYM6, ZMYND11, ZMYND12, ZMYND15, ZMYND8, ZNF100, ZNF101, ZNF106, ZNF133, ZNF134, ZNF136, ZNF14, ZNF140, ZNF142, ZNF148,
ZNF160, ZNF165, ZNF177, ZNF18, ZNF180, ZNF184, ZNF2, ZNF202, ZNF219, ZNF221, ZNF224, ZNF227, ZNF230, ZNF234, ZNF239, ZNF248, ZNF253, ZNF26, ZNF264, ZNF277, ZNF28, ZNF280D, ZNF281, ZNF282, ZNF287,
ZNF292, ZNF3, ZNF30, ZNF302, ZNF311, ZNF316, ZNF319, ZNF322, ZNF326, ZNF329, ZNF331, ZNF337, ZNF33A, ZNF33B, ZNF34, ZNF346, ZNF354C, ZNF362, ZNF365, ZNF366, ZNF367, ZNF384, ZNF385A, ZNF385B, ZNF385D,
ZNF395, ZNF396, ZNF397, ZNF398, ZNF404, ZNF410, ZNF414, ZNF419, ZNF423, ZNF425, ZNF426, ZNF430, ZNF433, ZNF436, ZNF438, ZNF44, ZNF440, ZNF449, ZNF45, ZNF451, ZNF460, ZNF461, ZNF462, ZNF467, ZNF485,
ZNF487, ZNF488, ZNF491, ZNF496, ZNF497, ZNF500, ZNF503, ZNF506, ZNF510, ZNF511-PRAP1, ZNF513, ZNF514, ZNF517, ZNF518A, ZNF521, ZNF524, ZNF526, ZNF527, ZNF528, ZNF529, ZNF530, ZNF536, ZNF543, ZNF547, ZNF552,
ZNF554, ZNF558, ZNF561, ZNF562, ZNF571, ZNF574, ZNF577, ZNF589, ZNF593, ZNF594, ZNF599, ZNF607, ZNF608, ZNF609, ZNF613, ZNF614, ZNF616, ZNF620, ZNF621, ZNF622, ZNF623, ZNF627, ZNF638, ZNF639, ZNF644,
ZNF646, ZNF652, ZNF653, ZNF654, ZNF655, ZNF664, ZNF668, ZNF669, ZNF671, ZNF672, ZNF674, ZNF684, ZNF687, ZNF69, ZNF692, ZNF697, ZNF703, ZNF704, ZNF710, ZNF711, ZNF713, ZNF721, ZNF740, ZNF746, ZNF750,
ZNF75A, ZNF75D, ZNF76, ZNF763, ZNF764, ZNF766, ZNF77, ZNF770, ZNF774, ZNF775, ZNF780A, ZNF781, ZNF783, ZNF785, ZNF786, ZNF787, ZNF793, ZNF799, ZNF8, ZNF804B, ZNF805, ZNF821, ZNF829, ZNF837, ZNF839,
ZNF843, ZNF853, ZNF860, ZNF862, ZNF878, ZNF879, ZNF880, ZNFX1, ZNG1A, ZNG1C, ZNG1E, ZNHIT1, ZNHIT2, ZNHIT6, ZNRD2, ZNRF1, ZNRF2, ZP1, ZRANB2, ZRSR2, ZSCAN1, ZSCAN16, ZSCAN2, ZSCAN21, ZSCAN23,
ZSCAN26, ZSCAN29, ZSCAN31, ZSWIM2, ZSWIM4, ZSWIM6, ZSWIM7, ZSWIM9, ZW10, ZWINT, ZXDC, ZYG11A, ZYX, ZZZ3
